# AROCLOR 1260

Organism: Homo sapiens
Source: DSigDB
Evidence: PubChem bioassay activity

Targets (1):
- NFE2L2 (NFE2 like bZIP transcription factor 2): Ratio Potency (uM) 56.0285 uM
